Organism: Homo sapiens
Source: GTRD 20.06 (part 1 of 8)
Method: at least one ChIP-seq meta-cluster of the factor in the promoter, -1000 to +100 bp from the transcription start site

Bound genes (20715):
PTCD1, DCUN1D2, ENSG00000258271, ENSG00000214796, ILRUN-AS1, DUSP9, ENSG00000177418, COL9A2, APTX, TOMM22, LSM2, SRSF10, ANKRD50, CLDN12, LRRIQ1, CFAP69, LYZ, ENSG00000228327, RNF126, ARHGAP45, AL137802.2, ATG3, RN7SKP143, SGK2, POGZ,
ENSG00000145391, RBM34, OAS3, LINC02800, PILRA, RPS10-NUDT3, HSPA7, MT-RNR1, SYCP2, AKIRIN2, AC017116.1, PXDN, ENSG00000217824, HILPDA, CTNNB1, FCER2, PLEKHM3, SMIM14, RNU6-230P, RNA5SP207, ENSG00000174840, CEMIP2, GPHN, AKAP1-DT, CASC3,
ARF5, NOVA1, ENSG00000226419, VPS28, BANK1, SUGT1P4-STRA6LP, C2CD2, ALDH3B2, TCF12, EFCAB6-DT, INAFM1, ZNF718, ENSG00000227773, DARS1-AS1, MED23, LOC101927793, SERPINB9, MIR27A, ENSG00000258881, PSAP, BARHL1, CORO7, ENSG00000269954, TRAF2, ASCC3,
ENSG00000231937, C9orf43, AL358613.2, KCNG3, ZNF880, LINC02518, KIF1C, SHOC1, ENSG00000188002, SUDS3, INHBE, WNK3, LINC03062, LOC105372480, NFIA-AS1, NOM1, LIPA, MIR152, TMEM106A, IKZF2, LUC7L2, SUCLG1, GSTZ1, GRID2IP, SHBG,
ZNF597, MMS19, EXD3, ENSG00000281808, CDHR1, SLC16A4, ZNF81, PPP4R3B-DT, ENSG00000267532, MYH9-DT, RIOK1, PRDX2, GNA14, LOC105371430, MTMR11, AP000769.2, BUD13-DT, Y_RNA, GSKIP, ENSG00000246877, COQ4, TTL, FKBP5, PARD3B, MAGEH1,
MT-TE, PIGO, PCDHGA3, APLP2, SURF2, TBX15, C22orf39, FAM169BP, HOXC12, CTNS, LIPT2-AS1, ENSG00000255508, ENSG00000229068, DCDC1, E4F1, PRPF18, ENSG00000273249, MSMP, PPP1R21, LOC100287148, MIR4258, ECH1, CLYBL, RARS2, ATP5F1B,
H3C12, SLCO4C1, KLHL2, ENSG00000225292, SEC14L2, PBX2, ZNF528, RHOG, ZFPM1, ENSG00000152926, PRSS12, DOCK5, FLRT3, SLC37A2, AL121845.4, MIR22HG, POLR3D, DNAH9, ENSG00000253105, ZNF230-DT, ENSG00000226756, DCAF12, H2AJ, CHRM1-AS1, ADORA3,
CTBP1, EGLN2, CPSF6, AC078846.1, WDR4, PDGFD, TNFRSF19, VEGFA, SAMD12, FBXO25, ANTXR2, ENSG00000270243, MIR3646, RAPGEF4, TAFAZZIN, RPL7P3, ENSG00000266933, DARS2, ENSG00000197099, RN7SL472P, SDHD, CRISPLD1, ALDH1L1-AS2, TMF1, HROB,
PDPK1, ANKRD2, MLXIP, SHROOM4, TANK, CYP46A1, LOC100288637, ZNF691, NR5A1, CDH13-AS2, CHMP5, SLC25A5-AS1, ENSG00000226243, PNCK, ZNF672, FZD2, EMC6, TOM1L2, RAB35, WIPF1, ENSG00000254850, VPS39, AL928921.1, AL360169.2, SYS1-DBNDD2,
DUX4L17, SLC5A2, THOC2, LINC03014, ENSG00000269961, RNVU1-23, MIR3180-5, TET1, AC005614.1, INTS6L, MRPL43, NOSTRIN, ENSG00000225511, CTDSPL, DPH5, AP003068.3, CDC25C, C17orf75, FAM76A, ZEB1, ENSG00000259717, ACER3, Z95114.4, ENSG00000253227, PITPNM2,
RN7SKP175, TRPC5OS, ARHGAP30, CGB7, AL133551.1, ENSG00000232096, AC010336.1, ENSG00000241146, MIR210HG, TMEM258, NUDT16, WDR62, DAB1, BAG2, ENSG00000227508, INTS3, MVP, FARP2, ENSG00000274173, ENSG00000254979, PTGR1, LINC00640, FBLN7, H2AC12, ENSG00000232121,
KLHDC8B, VPS37D, APEX1, OST4, AL139288.1, AP3M1, FUT4, UBXN4, LINC02289, BMP4, AC125611.3, KDM5D, GPLD1, RPL17P41, ENSG00000278822, ENSG00000224713, NME5, TIPE1, ERP29, UICLM, RCBTB1, PRR15, AC145285.6, CPNE2, FAM3C,
GET3, MPDZ, ENSG00000283108, PCYOX1, GUCY1B2, ENSG00000269516, ARHGAP32, AC009509.2, LDLRAP1, MIR1322, SPTBN5, RBBP9, ADGRG3, ZNF101, PABPC5, ENSG00000257569, PPP6R3, KANSL1-AS1, SMIM29, MIR4515, TWF2, CASC18, TMC8, POU4F1, BEND6,
MT-TA, MZT1, BAIAP3, NCOA1, AC010319.3, ZNF564, MIB2, ZNF768, ENSG00000280359, ENSG00000266824, RPL5P11, PRPS1L1, ENSG00000253133, AC064807.3, AL512598.1, AL450322.1, AC025187.1, PCBP4, NRDC, EIF4E3, SLC29A2, PCDH1, APOA5, PDIA5, LOC124900268,
RBM43, CRYGC, ZNF433-AS1, CNTRL, UBE2F-SCLY, USP8, ENSG00000213888, CHMP2B, PPP2CA, ENSG00000248101, ENSG00000262831, SPTLC1, GPR161, TRBV7-7, LY6G5C, PFKFB4, ZNF296, ENSG00000260081, LOC124904767, ENSG00000172014, NSD1, LINC00685, ENSG00000230570, C11orf91, RDH10,
MFSD2A, FHIP1B, HLA-DPB1, FAM89B, LOC101928796, S1PR5, SLC25A28, LINC00216, CDC42EP5, FUT6, IQGAP2, CHRNB4, AGA, AC026401.2, ENSG00000237643, SLC4A1AP, CSK, LRP1, CADPS2, HS3ST2, PAX5, ZMAT1, ENSG00000280186, ELOVL4, STAG2,
FTL, MIR7157, LOC124903387, USP34, MTLN, ENSG00000264772, MIR4422HG, RNU6ATAC32P, AL133230.1, IGLV1-36, ENSG00000238018, ENSG00000230385, LRP2BP, RIN1, AC007250.1, KCNJ11, MYLK, GNA15-DT, RPS6KB1, SOX12, OOEP, TLR9, WDR44, SNRPD3, ENSG00000276496,
ENSG00000250634, ENSG00000225122, RNY4, ANKRD13C, LYPD4, AL596094.1, ENSG00000233975, ATL2, SNORA14B, GOLIM4, MARCHF4, S100A12, CPEB4, MED25, SNRNP200, NAA15, TUT1, CFH, ENSG00000212127, VNN2, NCOA4, KRABD1, PERP, OPN3, UTP6,
MED20, GPX3, MTERF4, ENSG00000255669, PRR35, SNX8, ENSG00000254635, FHL1P1, NFATC3, DOCK3, FAR2-AS1, LCN10, FBXW4, WSB1, HSF1, CIT, SLC35D4, IFT25, NXT1, SLC35A5, CCDC7, MIR1910, GAPDH, ENSG00000233695, ZC3H11A,
EIF6, TLDC2, NFATC1, HINFP, AKNAD1, TIAM1, ENSG00000229291, ENSG00000273537, BCL7C, NFIX, ENSG00000270330, PHC1, PDE4C, ZNF555, ABCA3, AC243547.2, ENSG00000232963, EPHB2, CHCHD7, GRM8, SOX8, CRPPA-AS1, PHF21A, NCF4, HMGCR,
CCL15, DHX40, ENSG00000254286, SVBP, ENSG00000244255, ZNF239, WWC2-AS2, DDX6, FLT3LG, ENSG00000282682, LAMP3, RC3H1, SECISBP2, ENSG00000267530, LOC100419318, MUCL1, DNAAF2, RGS5, MARCKSL1, ENSG00000270982, NDUFAF6, MOK, ERCC5, NCCRP1, UEVLD,
TPT1, LOC124900246, SNRPA1, LRRC45, HS3ST3B1, ZNF827, MAFB, BBS7-DT, KIAA1328, ZDHHC22, AKR1C1, ARHGAP4, AL021578.1, GPR84, AP001619.1, RPL37AP9, IL5RA, ENSG00000269737, USP32, ENSG00000266913, LINC01484, CHCHD2, ENSG00000272145, MCF2L, SLC9A1,
CCDC117, TMEM141, TMEM134, TMEM11-DT, ZSCAN16, PDIA4, ENSG00000272195, RTN4R, RXFP4, KIF27, MIR875, AL353801.3, ANKHD1-EIF4EBP3, ENSG00000258677, ENSG00000197182, ANKRD49, SHPK, AC005256.1, KBTBD6, TTLL11, AC091133.3, NALF2, DLX2-DT, MEIG1, AC135178.4,
GIMAP6, HBP1, ENSG00000254812, HEMGN, RPRD1A, LIPC, CAPS2, PIGS, RNF40, ENSG00000271741, PMEPA1, NUDT16L1, AGBL2, RPL7, OSTC, ZNF709, NFYC, ANKZF1, PARN, EPS8, IQCH, PRSS51, LOC107984643, TMEM14B-DT, VWC2L,
USP1, ENSG00000258620, TBC1D10C, AL355314.1, AC096649.1, SRPRB, RPL26, AL022157.1, DPYD, RHOH, HSP90B1, PRKX, KCNAB2, TRMT1, SSUH2, MAGOH, KDSR-DT, PEX39, TMEM161B, TRIM5, ENSG00000258591, ENSG00000270562, HDDC3, PART1, POLH,
AP5M1, ENSG00000280530, PSMA3-AS1, NUDT14, ZBTB34, SEC23B, SYNE2, FAM81A, AC005606.2, GOLPH3L, CNGA4, IGFL4, GTF2IRD2B, AC007638.1, GDF2, MIR3143, CFAP100, ARHGEF18, ENSG00000251682, ENSG00000264070, TMIGD2, CTRL, EMC2, AP002761.4, CDK2,
LOC101927018, TREX2, RNU6-7, ENSG00000179362, P3H3, LRIG3, RDUR, CCS, TICAM2, AC098934.4, NUDT2, LOC105371735, DUSP28, ENSG00000182621, BOLA1, AC026391.1, ARIH2OS, SHISA9, TRPC7, C1QTNF3, UBTD2, LIM2, ATE1, POLR2J, GGN,
COX7CP3, DOT1L, TSC2, POP1, NABP2, SAMTOR, C11orf98, WDFY3-AS2, PRPF40B, DCAF16, ENSG00000272894, ARSL, ZKSCAN5, SLC34A2, GAD2, GNPDA1, MBD5, ENSG00000280334, RNF216, ENSG00000225336, LINC01732, LINC02961, PSMC6, PXMP4, AL353708.3,
EP300-AS1, ENSG00000248515, LINC00609, PM20D2, ZNF841, SERPINC1, FAM241B, LINC01968, LOC101929408, IRF7, IGLVV-66, NPTX1, EREG, RNU6-826P, ENSG00000276958, CCSER2, WWC1, ENSG00000231643, CAV1, ZNF143-AS1, AL033504.1, CTSZ, ENSG00000238058, RAG1, TMEM160,
FGD4, TRAF1, IWS1, NUP93-DT, ENSG00000264775, ENSG00000256276, C5orf24, CORIN, ENSG00000225806, ZNF146, ZSCAN18, TPD52L1, CENPH, MIR3945HG, MMP15, NARF-AS2, ZNF785, POU3F2, ZNF354C, MTURN, ENSG00000151611, ENSG00000159712, IGF2BP3, LINC01480, DNAJC3,
CLUHP3, PDCD6, ARFGEF1, NAT10, KPNA2, TXLNB, ZNF189, TSKU, RBM47, AMN1-AS1, ENSG00000227014, FAT3, MT1A, BUD13, LINC01629, EDARADD, WDR82, MSH6, FIP1L1, CETP, HLF, FNTA, ENSG00000225720, CCNA2, NIPAL3,
ADO, MYO1D, AC005329.2, FCGRT, WASHC2FP, WDR24, ENSG00000253669, RNU6-797P, PRDM15, HIF1A, ENSG00000233111, AUNIP, ATP5IF1, AC079305.1, HSD17B7, ENSG00000239969, TTYH1, LIFR, SCTR-AS1, AC021242.3, LGALS4, PRRX2-AS1, NEMP2-DT, RBM15, RNU4-86P,
TLR6, MED18, AC092120.1, TBXAS1, NSUN5P2, FGFR2, SHISAL2A, ENSG00000233352, CDK8, METTL8, TMEM105, ITGB1-DT, SLC9A2, CPOX, ATF7, AGAP3, ZNF470-DT, ENSG00000264920, ENSG00000244036, CCDC150, BAIAP2-DT, ENSG00000262801, GPBP1L1, KRT7, UFSP2,
BRPF1, EMD, CHURC1, CFAP57, BLCAP, LMTK1, DNAJC21, CST7, VGLL4, JSRP1, RNU6-1, LINC00479, RNVU1-14, UBE2M, ENSG00000283251, CENPT, RBP1, SLC15A3, SLC25A37, MIR649, VESTAR, COBLL1, COG5, SUSD3, ZKSCAN7,
RNU6-951P, RGS1, TOP1MT, FNDC5, GPR107, YDJC, MUS81, AC016738.1, DYNC2I2, EMG1-1, CCDC39-AS1, MRPL9, ZIK1, EIF2B3, BRPF3, AL023806.1, ENSG00000130703, ENSG00000250222, SMARCAD1-DT, PI16, RNY3, TRAF3IP2, PAK4, THAP3P1, MCPH1-DT,
H2BC7, ZNF836, LOC100418885, APBA3, COSMOC, ZNF589, DGLUCY, PARP11, BARHL2, GALNT1, ERF, GDE1, STX16, HAS3, ENSG00000279065, LIN28B, IL7, BNC2, EVA1C, SUPT5H, HERC2P2, VEPH1, G3BP1P1, BAG6, DHRS12,
SLC20A2, UBXN7, AC009041.4, DNAI7, ENSG00000269110, ERMARD, CIAPIN1, KLLN, AP003128.1, DRC8, FLII, RPL36A, ENSG00000214772, ENSG00000280357, LPCAT2, CCR5AS, DHFR, RNU6-10P, AKR1B15, AC005609.5, ZBTB48, PAM16, IFT46, TRAPPC11, DUSP14,
MPND, IMMT, UTRN, AL355482.1, ENSG00000223478, SMIM14-DT, POLR2J3-UPK3BL2, TMEM86B, DUT, CIPC, ENSG00000243514, ENSG00000227436, ENSG00000237193, LINC00540, ENSG00000242242, SSH2, C3orf18, LOC107984948, WDFY3, SLC35G2, TAS1R1, AVPI1, TNFSF4, ENSG00000278999, RBM33,
ZFR, YJU2B, LOC100131041, PAK1, NBR2, TRMT13, KLK2, ZWILCH, NF1, CAPN15, TSPAN33, THYN1, ENSG00000227271, COBL, PRSS48, SCFD2, SLC18B1, ENSG00000227994, DRAXIN, ZNF451, UNC50, ENSG00000224128, FDXACB1, MLLT6, SNORD13P3,
CNTN2, HMG20A, AL158817.1, ANAPC4, GPR158-AS1, SETD5, ENSG00000251569, ST3GAL3, ACADSB, ENSG00000235910, ALCAM, ENSG00000267737, TIPE2, ZNF428, GLUD2, COX16, LOC124903852, SPCS3-AS1, ANKRD53, MYL12A, NUDT6, PEBP4, MUCL3, NUCB1-AS1, SLU7,
ENSG00000256966, ENSG00000274562, ZFP2, CYP26B1, CD69, ABHD14B, AC091180.3, MYG1, MIEN1, SMG9, SIK3, ENSG00000279491, CXorf38, MLH1, ENSG00000283460, HYAL1, ELMOD2, LINC01770, HIP1R, MIR199A2, MRPL47, SLC44A3, ZSWIM6, MIR4726, PDHA1,
MIR4706, ENSG00000227492, NR4A1, CHURC1-FNTB, CALML4, PPID, GBP4, AC044849.1, ACBD5, AL135905.1, BLNK, RNU6-1160P, SNTB2, AKR1B10, RNU6ATAC, FBXL3, YY1, ENSG00000258704, CUEDC1, FSD1L, ENSG00000235563, LOC101927344, LRRC4, LOC105377329, POP5,
ECI2, PRRT2, AL031123.2, ENSG00000226200, ANKRA2, DSG1-AS1, ZNF300, TEP1, SLC10A7, ZNF473, AC007601.2, GRPEL2, LOC105373496, SCN5A, LRP11, LACTBL1, MEGF6, MIR345, ENSG00000269026, DNAL4, SPAG5, MBNL1-AS1, PLAAT2, KIFBP, PTPRH,
MRRF, TCIM, SEPTIN1, MTND6P4, RPL31P29, AL117332.1, ENSG00000248999, NUP50-DT, ENSG00000261002, AC023347.1, SAPCD2, RADX, IL11RA, PLAT, MAP3K21, ENSG00000271991, LOC124900430, TRIM8, IRAK1BP1, PRIM1, RCHY1, MAP3K1, ENSG00000196605, PACRGL, KBTBD11-AS1,
ACTN2, AC010976.1, CHST13, RETN, ENSG00000203321, SNHG33, SNAI3-AS1, CAMK2D, CBX3, DDX19A-DT, SUGT1P3, SMIM36, OFD1, PEX12, LOC285804, ABCC8, RNF115, HOATZ, YWHAZ, MIR6818, PARP16, DYNLT3, CDC34, DCLRE1B, NOL4L,
SEPTIN5, ZNF473-AS1, SHARPIN, ELOVL2-AS1, ANKRD20A5P, SLC16A14, LOC102723324, DDAH2, COMMD10, NPPC, MCM3AP-AS1, TDG, TPM3, ACHE, TMEM143, CCSAP, SMARCA5, ENSG00000270189, ARPC5, RBP4, ARMC7, SLC12A1, RFX3, CSGALNACT1-AS1, LINC01128,
PACSIN1, EPC2, C20orf96, RRAGC, NOAZFP, AC004771.3, EP400, ENSG00000279235, MED6, PLRG1, EIF4A2P5, DOLK, ZNF501, TRAV5, NR2F1, LINC00853, AP3S1, YWHAG, ACD, ENSG00000227432, LRRFIP2, ENSG00000224806, PHF3, ENSG00000273812, WASHC5,
PDCD1, USP9X, LPIN1, SPART, ENSG00000259441, ADAM28, DNAAF8, RNF8, RB1, POLI, SCRT1, NFIC, ACTL6B, ZNF687-AS1, CYB5A, GAK, PSD, STYXL1, ENSG00000277188, ABCG4, PIAS2, TWNK, ZNF697, TIMM22, C8orf76,
MNAT1, GOPC, PPP1R12B, ENSG00000180015, TMEM132E, PFKFB1, DIXDC1, XPO4, AF111167.1, TOMM40, A1CF, TNFRSF12A, CENPL, ZNF251, ENSG00000241641, SOX11, CLCN3, SLA, TOR2A, NOB1, TMEM41A, LIPH, AVPR2, RPS26P9, MFN1,
JDP2, PDZD2, MFSD2B, DPCD, PRPF8, QTGAL, USP36, SCRN3, RNA5SP243, IL6R, CLPX, RABGEF1, TTC6, ENSG00000169093, STMN3, CPEB1, ADRA2A, TCHP, SYNJ1, AC010198.1, AC084125.1, TSNARE1, PDP2, NUP153, ENSG00000233038,
CCDC13-AS1, FKBP14, MIR3657, ENSG00000271430, KCNMB4, POLR1G, BAZ1A-AS1, IRF5, ENSG00000237004, AGL, FST, ENSG00000237637, PANK1-AS1, ADGRA2, APOE, WSCD1, PAGR1, DMTN, PIM1, MT-TH, RPL22P19, MED24, IFI6, LINC02212, ENSG00000255439,
PIM2, NGRN, SHLD1, ANGEL2, AGBL5-AS1, CDC42SE2, COL13A1, IGF2-AS, ENSG00000283208, TLE1, ENSG00000251015, TSPAN3, ZBTB22, ENSG00000232480, AP003031.1, RAVER1, SNORD35B, SLC2A1-DT, RERG, NOC2L, AC103808.3, LAMA3, ENSG00000257953, AC099063.1, SLC25A39,
GBP1, RPL36AL, ENSG00000244167, ZNF283, BORCS5, AC022784.6, ZMYM2, TTLL4, AGO1, LAS1L, ENSG00000175779, CRAMP1, GET1, MRPL52, KTN1-AS1, LACC1, CCDC59, TFIP11, COX5A, PTPN23, ZNF570, MAP3K3, NDUFA2, LOC105369147, PPWD1,
HMMR, TGS1, DNAAF6, CLSTN1, RSPO2, OXA1L, CILP, COA6-AS1, PCNP, ENSG00000277142, TMSB10, EFHB, MZT2A, ENSG00000233081, AL450468.1, DUS2, CALHM6, AL360268.2, BCL3, ADCYAP1, ZNF441, CEACAM1, ZFP28-DT, SCAMP1-AS1, ENSG00000283196,
ENSG00000277108, CNR1, ATAT1, ARID4A, ZNF324, FLJ16779, DEFA5, POLR3B, ZNF813, ARHGAP19-SLIT1, PDCD6IP, LINC00838, INPPL1, LINC01093, AC100835.1, FBXO21, ATP11B, BBC3, STOX1, POLR2F, RCOR2, CCT6A, AL031275.1, CEBPA-DT, BBS4,
VAPB, IKBKE, KLHL28, AC126773.6, LRRC8D, RAB4B, DTNA, C1S, C1orf159, CEP192, MIR4526, AC007780.1, SLC41A2, ENSG00000230409, MAP4K1, ENSG00000250692, ENSG00000283234, WEE1, MIR4664, PPAN-P2RY11, VWCE, KIZ, ENSG00000258665, UBE2J1, MEPCE,
ZNF277, GPT2, GFI1, AC091820.2, TSC1, EEF2KMT, ANO2, CLDND1, PPP1R10, MAGEA8, BDH2, VTN, ENSG00000267312, HMGCS2, GTF3C3, QDPR, PIGN, ENSG00000261496, EXOSC5, MIR137HG, RPS20P28, PRPF39-DT, NOL3, AKAIN1, LSM5,
PANX2, MTCYBP18, TRAPPC14, ZDBF2, FSBP, ENSG00000251363, MIR549A, ENSG00000214347, MT-TL2, ALDH3A2, CHD9NB, MORC3, ENSG00000245958, EPB41L3, PLCG1-AS1, TAF1D, SHC1, LAPTM4B, AC013546.1, GRAMD2B, ANGPTL6, SNX15, EDEM2, USP42, CNEP1R1,
ENSG00000253257, CCNT2, ENSG00000267334, CLN6, TSGA10IP, TMEM266, IL18R1, SLC35G1, MIR4519, CNOT3, BTBD9, SCN9A, TRNP1, NAXD-AS1, ENSG00000226580, ENSG00000260475, ZNF674-AS1, PAAF1, OLAH, FAR1, BRD3OS, AL158151.2, MIX23, TMEM87A, CD151,
RNASE6, EML4, STAM-DT, AFG3L1P, AC109454.2, NCS1, ENSG00000279140, TFCP2, MDH1B, SLC45A4-AS1, ZNF276, PRTN3, AC073869.5, RPLP0, CDK11A, AL139081.1, PIGW, ENSG00000227198, NDRG3, CHRNA1, DUX4L18, HDAC11-AS1, SLC48A1, ZSWIM3, ENSG00000263682,
PLPP7, ZNF609, MTMR14, LINC02722, HSD17B8, RICTOR, ACSS1, SNRNP70, HEATR5B, VAMP8, PLEKHA8, VCPKMT, LINC01254, ZZZ3, LINC00051, ENSG00000234699, LTBP2, SCAMP1, SRP72P2, ENSG00000249489, MTDH, TLE6, SNORA24, LINC01664, RAB25,
STOML1, ENSG00000280607, WDR89, BABAM2, ENSG00000004866, UXT-AS1, OR10J6P, ENSG00000215086, RNVU1-22, ENSG00000218018, KCNAB3, SH3BGRL, ENSG00000279344, C20orf204, AC006511.4, RITA1, CHST1, MSMO1, AC009093.4, NT5DC2, PMS2CL, TTTY14, ZNF444, BRD2, SLC2A4,
AC092431.1, AL138831.2, ENSG00000255270, UXS1, DLGAP1, RYR1, ENSG00000256742, UNKL, FXR2, ICE1, ENSG00000256077, ENSG00000279184, PRORSD1P, S1PR1, KAT5, TMEM221, ENSG00000271150, RAPGEF6, KCTD15, CCNG1, ENSG00000271335, CABP1-DT, EPHA5-AS1, Z99774.1, VWA8,
CACNA1D, PLEKHA6, HLA-B, FGG, CNOT2, FBXO45, POC5, MGME1, HYPK, PTPN2, IFT70B, ENSG00000253390, RSPRY1, NCOA6, LINC00869, TMED5, VRK3, ENSG00000232298, ENSG00000254762, PMS2P3, APC, PORCN-DT, GATAD1, ZNF135, MIER1,
NAPEPLD, SIRT6, RHCE, MAGEE1, LOC101929657, FAM86C2P, KDSR, ASGR1, GFI1B, ENSG00000256803, ALDH1A2, ATP10D, MIR3665, GEMIN6, DAZAP1, PPP1R16A, ELP4, TRIM16L, ENSG00000267147, NDUFB1, MIR3181, FKBP3, CALM1, TMEM150A, F10,
FAUP4, MAP3K12, SPECC1-DT, AC099508.1, CYP1B1-AS1, RNU5D-1, CENPN, MATN1, STIM1-AS1, AF131215.2, AC022364.1, KIF20A, HCG20, LOC124903398, UBXN6, WDCP, MIR23A, OGFR-AS1, ENSG00000257489, PIK3R3, F12, MAGI1-IT1, AC009063.3, KLHL27, GBA2,
SLC26A1, DNAH6, DPP9, LINC01012, ZNF418, ENSG00000269755, RNU6-409P, COX6A1, SIRT2, HSPE1, SLC43A3, U2SURP-AS1, AC068205.2, PSME3, KEL, ENSG00000258197, LINC01145, MS4A6E, ENSG00000277041, MID1, CCDC43, ENSG00000270607, TEAD1, AL691432.2, RUFY4,
ENSG00000223935, KPNA3, RN7SKP98, WASL-DT, DGKG, RNY4P10, ENSG00000275645, AQP10, UBLCP1, MED1, ISY1-RAB43, AP001372.1, MELTF-AS1, NCDN, ENSG00000249069, SAXO5, UBQLN2, MIR6790, EVA1B, DNAI1, GOLGA8A, PLEKHA7, LETMD1, RNF5, CEP162,
ENSG00000272556, CFAP52, ENSG00000268784, RPL13AP19, ST6GAL1, RGPD8, ENSG00000243518, FRY, SLC29A1, ERP44, TIGD6, IFFO2, NOP9, CYTH4, CARD9, MYOM1, AURKC, PPFIA3, ENSG00000245281, TRAV3, PUM3, SAXO1, AMFR, LARGE1, ANKRD16,
LINC02285, THAP9, CCDC106, AKAP1, APOF, MFAP3, C4BPB, HNRNPUL2-BSCL2, TUBB2A, CDX2, NIPAL1, ENSG00000227776, RANGRF, PPP2R5D, KIAA1143, LIN37, RAB8A, SLC45A4, STAG3L4, CD9, WAS, SLC35E2B, AMACR, SNORA16A, DYNC2H1,
TWSG1, ZNF775, CCNL1, MSH3, MPIG6B, ENSG00000264970, DNPEP, ISOC1, PNP, ENSG00000124224, MSC-AS1, SRD5A1, LINC02324, PDLIM1, AC005609.4, TFPI2, ZNF677, ENSG00000279676, ATP7A, AP003100.1, ZC3HC1, MIR212, CSF3R, PRKCH-AS1, SPOCD1,
ZKSCAN2, MPDU1, LINC02609, DUBR, HTATIP2, SNX11, RLF, MOB1B, ENSG00000260828, AC137579.1, IFFO1, P4HA3, NDN, PSEN1, CEP126, RN7SL575P, BAIAP2L1, LINC01117, ENSG00000256206, KIAA0825, ENSG00000273724, TAF6, LINC02210-CRHR1, CERK, EFNA4,
DYNLL2-DT, WNT4, FBXO41, ZNF653, FAM229A, ZNF865, B3GNT2, PDGFRB, SARAF, FDFT1, MAML1, RIN3, IER2, RNY1, LINC02104, EEF1B2, ENSG00000228485, ZCWPW2, SUMF2, ENSG00000259375, CD163L1, ZFAND1, ENSG00000261094, MAN1B1, HYCC2,
LMNB1-DT, TRAPPC2L, XPOT, C1QTNF2, RPL19, AC010761.6, AC128709.1, SPARC, KCNA2, LINC01410, ENSG00000275406, LOC124907880, JADE1, SELENOI, AGAP2-AS1, SYDE2, MCTS1, FBRS, AC012366.1, CASP8AP2, IFIT3, PIANP, H2AC13, MTHFD2, LOC101927702,
SGSM3, BTRC, RAB4A-AS1, DDX28, ING5, MAP1A, HOOK3, CCNE1, FOXRED1, ZFP90, KIF3C, AP001025.1, INO80B, RBFOX1, SERINC5, PDE7A, ENSG00000247844, ANKH, ENSG00000234569, LLPH, MAP4, SNX4, TCP1, MRS2, AARSD1,
AC012615.4, NSMAF, GOLGA2, C9orf152, SPATC1, TMEM229B, PREB, VPS33A, TBX21, SNORD110, TADA2B, LPGAT1, GPRC5A, IER3, MKX, LINC03100, ELMOD3, NT5C1A, PEX7, ANO8, HOMEZ, SLC35B3, CSTF2T, ZIC1, RFK,
ENTPD1-AS1, KCNE1, MDC1, RBBP8NL, MAP3K4, DOK2, IPO9-AS1, S100A10, SLC30A6, KCNK10, EPN1, IMPDH2, LOC101927608, LRRC20, GALNT9, TLCD2, TUBB, TSPAN18, CA9, EPN3, LRRIQ3, ADH4, HERC4, RNU5B-1, TMEM25,
DRD2, MYBL2, KIAA1217, ZNF35, SLC34A1, LOC105379109, ZNF480, SAR1A, RPP38-DT, THSD1, MAP3K9-DT, GTF3C1, EARS2, ZNF19, H2AZ1, CLCN6, ENSG00000269476, HECTD4, CACNB1, SERTAD3-AS1, ENSG00000251535, PPOX, UFD1, CFAP77, ENSG00000280178,
RCAN1, TMEM278, KITLG, PARP8, SNRNP25, CTU1, EFCAB7, AC005618.1, GYPA, ENSG00000231808, PLAGL1, ENSG00000264116, FRG1BP, RNU7-195P, LOC107985532, ENSG00000279988, AC083880.1, FN3KRP, HEXD, PRDM11, LOC124903523, ANKS3, NUP188, ENSG00000272657, PARVA,
SMIM26, MYCBP2-AS1, RAB11B, HSD11B1L, AC084125.4, TATDN3, WDR31, TIGIT, NAA35, MAP3K9, MIDEAS, FHAD1, KRABD5, H4C13, ENSG00000251675, ENSG00000244879, LINC00466, C19orf25, REL, ENSG00000267265, ASB2, ADAR, PIP5K1A, ZNF467, AIM2,
NDUFA13, GHITM, LARP6, ZNF699, ABCC12, RADIL, ENSG00000216560, SMIM1, VRK1, ZBTB18, ENSG00000257336, CD46, ENSG00000237947, DNAJB13, NR1D2, LOC101927609, DDX11L10, CHSY1, ENSG00000232947, SRGAP3, PBK, C8orf88, ATP6V0CP3, LOC124902108, MAGED2,
ENSG00000204121, PFKM, OR2AG2, NAB2, AFP, BIVM, ENSG00000279161, DPAGT1, TIGD5, PSMD13, ABCB6, CDH4-AS2, MLXIPL, SLIT2, UTP18, MICOS13, SFXN4, EPCAM, NRBF2, GIT2, RARG, VPS13D, E2F7, DLX2, GSTP1,
TRIM28, CCT6P3, OSCAR, C12orf76, AL354811.1, ZNF256, ZNF649-AS1, STT3A-AS1, HCAR2, EML6, MAGEA1, U2AF2, FH, ENSG00000224358, SPNS2, SLC6A13, TMT1B, PSMB9, ENSG00000215483, TINF2, SLC41A3, NOP58, ENSG00000250115, MSH5-SAPCD1, NEGR1,
PLEKHA2, COX18, AC090844.2, SIGLEC5, ALKBH3, SVIL-AS1, GRPEL1, METTL25B, ENSG00000281126, ZNF26, BRCA2, ZBTB46, CDKN2A, KIF18B, STK38, AL356488.2, TBC1D25, NEK5, ZC3H10, MRPS11, ARRB2, ABHD1, AC009495.3, IL17B, CHRNA7,
TRAJ31, TAF11, ENSG00000257497, ENSG00000273171, VASN, NMRK1, ZNF560, ZNF770, TGFBR3L, CAPN8, SMIM5, PPIE, RAB11B-AS1, CDC14A, DENND3-AS1, MAGEF1, LRP5L, AC090630.1, MIER3, TOP2A, DCBLD1, MAEL, AC005332.4, LINC03011, RPLP2,
ZNF670, PAQR8, CLK1, LINC01890, DDX17, AC121761.2, ENSG00000268643, CTNND1, RCAN3, OBSL1, MT-TL1, DMAC2L, LRRC49, TSPAN17, RUNDC3A, UBA7, KPNA4, SNORD48, AC022201.2, TBC1D22A, CES1, AC010336.3, MAGI3, LOC124900457, VIRMA-DT,
GOLGA8B, LINC01280, AL049612.1, KDM7A, ENSG00000215380, ZNF692-DT, ARHGAP17, FAM110C, LMTK2, ZACN, ZNF100, TRMT9B, ENSG00000269473, KCNC3, UBQLN4, STYK1, STXBP2, SLC7A5, FNBP1, ENSG00000253330, KRT32, RNF157-AS1, RPL7P30, NLE1, SNORD58A,
MIR6090, EFR3A, ELMO2, GMDS-DT, TMEM182, UBXN8, PCDHB2, INTS9, USP31, KLHL20, LMAN1, ARFGEF1-DT, NAA10, TRMU, BTG3-AS1, ATAD1, RAP1GAP2, UBE2L6, EZR-AS1, RPGRIP1, ZFP14, MAP9, NKX2-2, ZNG1B, SMAGP,
DGKH, CCNH, CRYZL1, ENSG00000227179, ERH, MST1, SDHA, PSAT1, SPRED1, DDRGK1, YWHAQ, FER1L6-AS1, ENSG00000264187, MYH11, HOXD10, ZSCAN22, GIPC2, ENSG00000276229, ENSG00000248727, NHLRC3, SCAF4, RAD50, TMED7, STAT4-AS1, AC008280.3,
ARAP2, RPGRIP1L, LOC124900409, NUP37, LIN9, ADPRS, MRPL55, GTF3C6, ETFBKMT, SLC44A1, TNFSF11, AC013394.1, RGS9, SUCO, CEP120, SPON2, INTS14, NDUFA11, UBR1, ZNF252P, WWTR1-AS1, TRIP11, MIR7850, PRDM4, ENSG00000280440,
TMEM243, GNGT2, ENSG00000235181, DNAH5, MED26, LOC100130612, LOC105374971, ERICH6-AS1, CGB1, UVSSA, AC092171.4, STPG2, GDPGP1, APEX2, TBCK, C17orf100, RELB, SLC60A2-DT, TMBIM1, CYP2E1, LINC02037, F5, MIR7974, AC027644.3, ENSG00000223741,
ST20-MTHFS, ELF2, MIR4530, COCH, AOPEP, UBL3, SIGLEC8, TMEM74B, LOC124904242, CBX2, AL392046.1, ENSG00000278400, HYLS1, ENSG00000229715, ENSG00000271284, PLXNB3, AL512506.1, CCT3, SPIN1, ENSG00000250348, DPH6, SNRPB, PPARGC1A, SNRPG, AC007655.1,
CCDC196, PHF19, DDHD1-DT, HDAC11, AAMP, RTCB, ENSG00000257221, TBCC, AC002470.1, ZRSR2, U47924.1, ENSG00000249141, TSR2, DIS3L, CFL2, MRPS16, MC5R, CRADD, AL008733.1, SCAT1, ENTPD7, ZNF266, PBX1, ENSG00000260007, ENSG00000280129,
NEFM, MIR4795, LOC101928450, RABGAP1L-DT, DLST, FAM151B, MIR3621, RNPC3, LEMD2, ENSG00000270090, MARS2, NEK9, ZNF264, ENSG00000229766, NAT9, BLOC1S5, DZIP1, ZMYM3, CIDEC, TMEM239, SFT2D1, SNAI2, DEXI, CCNK, SYT8,
MIR4310, DENND4A, SERPINB6, RPL22, GATD1, LINC00667, ENSG00000277444, AC019254.1, AP000697.1, SSNA1, RAD51AP1, ITSN1, GTPBP2, DLC1, RFC4, PARP2, CHMP4A, CLDN10, CTDSPL2, AC068473.5, MIR4512, TPI1, ENSG00000249572, CCDC191, VPS37A,
DNAJC5, PLBD1, ZRANB2-DT, DBX2, ALDH16A1, ARVCF, TOMM70, SNHG16, H2AC6, RTEL1-TNFRSF6B, ANKRD42, MED16, LINC01524, SELENON, LINC02571, CNPY2, IL1RAP, GPR141, TLR1, NR2F1-AS1, PRMT5, PPP1R12A, TTC17, PCGF3-AS1, AC018653.1,
ENSG00000228291, ENSG00000273015, ANXA5, NCOR2, DEPDC4, LBX2, SNRPE, PFKFB3, AC010271.2, SRSF3, ENSG00000243479, ANXA11, ABHD11, AL050320.1, TM2D2, ENSG00000259461, ENSG00000225742, ENSG00000244300, SYNGR4, NDE1, PLPP2, PCTP, AL355297.2, ATF6, MIR4525,
KIF23, FIBP, ZFP69B, MRPL2P1, ANKRD9, COL18A1, MYADML2, AMIGO3, SMAD3-AS1, TYW5, ENSG00000259275, ENSG00000214265, RAB33B, AC073333.1, CDC20, RRBP1, DNMT3A, DEPDC1B, PUF60, AC024575.1, ENSG00000124593, CWF19L1, CNNM2, TAF9B, ENSG00000230834,
ENSG00000262294, CD320, GDF7, CCDC137P1, ADARB2, LINC00471, OSER1, SV2A, TMEM175, INSL6, CDC73, ENSG00000280221, LINC02352, NPHP3, ENSG00000217094, NME6, GATAD2A, LINC00467, PROSER2, ENSG00000225067, MRO, AC104664.1, SMG8, SNX19, CCNB3,
AC011462.2, LINC02274, RANBP2, MRPS7, LOXL1, LINC02453, DNAH7, GIMAP2, SNAPC2, ESYT3, AC106799.1, TMEM64, ENSG00000248924, ALDH5A1, CSGALNACT2, SLC2A9, RAET1E, EPB41L1, SH3YL1, ZNF317, TMEM232, MX1, AC135050.5, UBE3B, NBN,
ANGPTL4, IRX2, MT1E, IL4I1, PTS, RPS25P7, LINC02863, CFAP300, GSDMD, VPS13C, RPS6KA5, ITIH4, AL512380.2, FNBP1L, SMARCAD1, MIR548H2, BICRA, NOPCHAP1, AC016716.2, TMEM234, GADD45GIP1, RNU4-67P, SHISA4, CENPM, RBM6,
AZGP1P2, AC024909.1, OTUD3, PNMA8B, DYNLT2, TSC22D1, MYO9B, TTLL9, ENSG00000177337, ACIN1, LMF1, ENSG00000280035, IGLV6-57, ENSG00000214999, TDP1, BTF3L4, TRAM1, INTS1, SLC25A46, AVPR1A, LPXN, ENSG00000225640, ACO1, CCRL2, ENSG00000237361,
EIF3M, ZNF385C, CD200, ANKEF1, ENSG00000198211, ZNF793-AS1, PPP1R15B, LITAFD, CHTOP, PIK3C2B, EPS8L2, SMC1A, C2orf69, NAA50P2, SP4, FAM171A2, ZNRF3-AS1, AC016687.2, CYP51A1, TBC1D2B, LENG1, AC025580.3, ABI1, TBL2, HSPB2-C11orf52,
MIR494, AC008443.4, ETNK2, DNM1L, LOC124904795, ENSG00000279340, TC2N, MPPE1, AGFG1, AC112907.1, ENSG00000256500, FAM76B, ENSG00000205794, CDC27, ENSG00000228275, MSI2-AS1, MIR106AHG, GAL, PREPL, ENSG00000237027, UMPS, SHF, RRN3, DCP1A, CREB1

Factor: GABPA (GA binding protein transcription factor subunit alpha)
